Fructose Intolerance, Hereditary
Homo sapiens, PathWhiz, Enrichment Map gene sets

Identifier: PW121913

Genes (6):
ALDOB, ALDOC, FBP2, HK1, PFKM, TPI1
